Organism: Mus musculus
Source: Gene Ontology annotations
Aspect: biological process
Evidence codes: IC inferred by curator; IMP mutant phenotype; ISO sequence orthology; ISS sequence or structural similarity

Genes annotated directly (3):
- Hspg2 (perlecan (heparan sulfate proteoglycan 2)): involved in, IMP PMID:11802174
- Colq (collagen like tail subunit of asymmetric acetylcholinesterase): involved in, ISS; ISO
- Dag1 (dystroglycan 1): involved in, IC

Further genes annotated to more specific terms (1):
Htr6

GO term: negative regulation of synaptic transmission, cholinergic
Any process that stops, prevents, or reduces the frequency, rate or extent of cholinergic synaptic transmission, the process of communication from a neuron to another neuron across a synapse using the neurotransmitter acetylcholine.
Identifier: GO:0032223
Synonyms: down regulation of synaptic transmission, cholinergic; down-regulation of synaptic transmission, cholinergic; downregulation of synaptic transmission, cholinergic
Parent terms: is a regulation of synaptic transmission, cholinergic; is a negative regulation of synaptic transmission
Regulates: negatively regulates synaptic transmission, cholinergic
Child terms with annotated genes: negative regulation of acetylcholine secretion, neurotransmission (1)
